GO term: cyclin-dependent protein serine/threonine kinase activity
Species: Schizosaccharomyces pombe
Database: Gene Ontology annotations
Description: Cyclin-dependent catalysis of the reactions: ATP + protein serine = ADP + protein serine phosphate, and ATP + protein threonine = ADP + protein threonine phosphate.
Identifier: GO:0004693
Synonyms: CDK activity; CDK, catalytic subunit activity; cyclin-dependent protein kinase, intrinsic catalyst activity
Parent terms: is a protein serine/threonine kinase activity; is a cyclin-dependent protein kinase activity
Aspect: molecular function
Evidence codes: EXP inferred from experiment; IBA biological aspect of ancestor; IDA direct assay; IEA electronic annotation; IGI genetic interaction; IMP mutant phenotype; NAS non-traceable author statement

Genes annotated directly (8):
- cdc2 (cyclin-dependent protein kinase Cdk1/Cdc2): enables, IMP (happens during mitotic metaphase; has input cut3; part of positive regulation of protein import into nucleus; part of positive regulation of mitotic chromosome condensation) PMID:10485849; IMP (happens during mitotic G1 phase; has input srw1; part of cellular response to nitrogen starvation; part of regulation of G1/S transition of mitotic cell cycle) PMID:10921876; IDA (happens during mitotic G1 phase; has input srw1) PMID:10921878; IDA (happens during mitotic G2 phase; has input orc2; part of negative regulation of mitotic DNA replication initiation) PMID:11486016; 232 more
- cdk11 (Cdk11-cyclinL compex kinase subunit Cdk11): enables, IMP (has input pmc3) PMID:23122962; IMP (has input pmc4) PMID:23122962; IEA
- cdk9 (P-TEFb-associated cyclin-dependent protein kinase Cdk9): enables, IDA PMID:12475973; IDA (has input spt5) PMID:12475973; IDA (has input rpb1) PMID:12475973; IDA (has input spt5) PMID:12904290; 9 more
- csk1 (cyclin-dependent kinase-activating kinase Csk1): enables, IEA
- lsk1 (P-TEFb-associated cyclin-dependent protein kinase Lsk1): enables, IMP (has input rpb1) PMID:17502918; IEA
- mcs6 (transcription factor TFIIH associated cyclin-dependent protein kinase Mcs6): enables, IDA PMID:15829570; EXP (has input spt5; part of positive regulation of transcription elongation by RNA polymerase II) PMID:19328067; IDA PMID:8557036; IDA PMID:8557037; 2 more
- pef1 (cyclin-dependent protein kinase Pho85/PhoA-like Pef1): enables, EXP (has input rad21; part of negative regulation of sister chromatid cohesion) PMID:31895039; IEA; IBA
- srb10 (mediator complex cyclin-dependent protein kinase subunit Srb10): enables, IDA (has input fkh2) PMID:22451489; IEA; IBA

Complexes and other annotated entities (2):
- Positive transcription elongation factor B complex, cdk9-pch1: enables, IDA PMID:12475973
- Carboxy-terminal domain protein kinase complex: enables, NAS PMID:21931816
